Organism: Homo sapiens
Source: GenCC gene-disease validity submissions

Genes (1):
- EPHA2 (EPH receptor A2): strong (autosomal recessive, PanelApp Australia) PMID:34638995 PMID:35918037

Disease: eye disorder
Identifier: MONDO:0005328
